dystonia 22, adult-onset
Saccharomyces cerevisiae S288C, Alliance of Genome Resources disease annotations

A dystonia characterized by focal dystonia or tremor and mild cognitive impairment that has material basis in homozygous missense mutation in the TSPOAP1 gene.

Identifier: DOID:0060967
Synonyms: DYT22AO
Parent terms: is a autosomal recessive disease; is a dystonia
Evidence codes: IEA electronic annotation

Associated genes (1):
- RUD3 (Rud3p): implicated via orthology, IEA based on TSPOAP1 (Hsa)
